microRNA set: GCUGAUG
Species: Homo sapiens
Database: miEAA, miRBase Seed family mature

microRNAs (1):
hsa-miR-8075
